Gene set: sulf2
Organism: Homo sapiens
Source: Harmonizome dataset GeneRIF Biological Term Annotations
Set type: biological term
Association: gene-biological term associations from literature-supported statements describing functions of genes
Measurement: association by literature curation
sulfatase 2. Heparan sulfate proteoglycans (HSPGs) act as coreceptors for numerous heparin-binding growth factors and cytokines and are involved in cell signaling. Heparan sulfate 6-O-endosulfatases, such as SULF2, selectively remove 6-O-sulfate groups from heparan sulfate. This activity modulates the effects of heparan sulfate by altering binding sites for signaling molecules (Dai et al., 2005 [PubMed 16192265]).[supplied by OMIM, Mar 2008] (NCBI Entrez Gene Database, 55959)

Genes (6):
SULF2, PDGFRA, MYCN, GPC3, TP53, SULF1
